# negative regulation of phosphorylation (GO:0042326)

Organism: Danio rerio
Source: FishEnrichr library GO Biological Process GeneRIF
Set type: genes linked to the term through PubMed papers that mention both

Genes (13):
tbk1 ptpn9a apc bmp2b ptena stat6 igf1 stat3 mapk14a mtor smad4a dkk3a hipk2
